Set: pharyngeal arch artery morphogenesis
Species: Homo sapiens
Database: Harmonizome dataset GO Biological Process Annotations 2025
Description: The process in which the anatomical structures of a pharyngeal arch artery is generated and organized. The pharyngeal arch arteries are a series of six paired embryological vascular structures, the development of which give rise to several major arteries, such as the stapedial artery, the middle meningeal artery, the internal carotid artery and the pulmonary artery. (Gene Ontology, GO_0061626)
Link: http://amigo.geneontology.org/amigo/term/GO:0061626
Set type: biological process
Association: gene-biological process associations from curated gene annotations
Measurement: association by literature curation

Genes (7):
LOC102724023, BMPR2, TGFB2, NOG, BMPR1A, FOLR2, BMP4
